arsenite transmembrane transporter activity
Aspergillus nidulans FGSC A4, Gene Ontology annotations

Enables the transfer of arsenite from one side of a membrane to the other.

Identifier: GO:0015105
Parent terms: is a transmembrane transporter activity
Aspect: molecular function
Evidence codes: IBA biological aspect of ancestor

Genes annotated directly (1):
- ANIA_04101 (arsenic resistance protein): enables, IBA
